Organism: Mus musculus
Source: Alliance of Genome Resources disease annotations
Evidence codes: IEA electronic annotation

Associated genes (1):
- Slc25a10 (solute carrier family 25 (mitochondrial carrier, dicarboxylate transporter), member 10): implicated via orthology, IEA based on SLC25A10 (Hsa)

Disease: mitochondrial DNA depletion syndrome 19
A mitochondrial DNA depletion syndrome that has material basis in compound heterozygous mutation in the SLC25A10 gene on chromosome 17q25.3.
Identifier: DOID:0070450
Synonyms: MTDPS19; SLC25A10-RELATED CONDITION
Parent terms: is a autosomal recessive disease; is a mitochondrial DNA depletion syndrome
